Organism: Homo sapiens
Source: ChEA3 tissue library, lung
Content: genes co-expressed with the factor in samples of this tissue

Co-expressed genes (300):
FAM227A, CCDC30, TOGARAM2, DCDC1, C2orf92, CHST6, CA5A, ZNF713, KIAA2012, NANOG, ZNF793, C2orf81, KIF6, FAM221A, CFAP92, ZNF850, ZNF506, NIBAN3, RPS6KA5, KCNB1, SPEF2, STK33, EFHC1, TCTN1, CCDC122,
RP11-307A17.2, ABRAXAS1, ZBTB8B, ZNF844, ANKLE1, ZNF788P, FRRS1L, ACOT11, HINFP, ZNF556, C15orf40, LRRC57, MYO15A, MGAT4C, DPY19L2P2, ZNF519, ZNF383, RP11-111M22.2, SLC9A4, SLC35E3, EFCAB12, FAM153B, XKR4, CFAP69, KIR3DX1,
CAPS2, ADCY2, PDE6A, ZNF891, DRC8, NEK5, ZKSCAN3, FAM47E, MCF2L2, COL28A1, RP11-308D16.2, XKR9, ZNF562, CYB5R5, CHRNA7, ZNF670-ZNF695, CFAP107, RP5-1000K24.2, ZNF766, CHST12, EFCAB6, ZNF493, ZNF785, BBS5, MYT1L,
ABHD12B, METTL21A, GOLGA8R, EPPIN, MYLK3, GALR1, MTRFR, GYG2P1, SERPINA10, PLEKHD1, CEP43, MROH7, RGMA, TCF23, INTU, CTC-281F24.3, AC008132.13, SPATA6L, ZNF99, PCDHA4, RP11-10O17.1, EYS, RP11-331G2.6, HAMP, DISP2,
ASB3, BDH1, HELB, RP11-153M7.3, C4orf36, CATSPERG, WTIP, RILPL2, TBC1D32, SFXN2, TRIM73, CECR7, GK5, TMEM212, ZNF765, KLHL33, ODF2L, RDH16, CCDC125, TSLIG3C, RAD51D, GADL1, HTN1, NOS1, GNRHR2,
L2HGDH, HYKK, CRYBB2P1, ZNF445, A1BG, PGM5P2, GEMIN6, GABPB2, ASB18, MTO1, FAM228B, ACSM2A, C12orf60, ZNF665, ZNF382, ACSM2B, SNX29P2, AC008072.1, SHC4, RP1-76C18.1, LRRTM4, DRAXIN, CDH8, TEX9, LDHAL6CP,
SLC27A5, ZNF667, AL023806.1, CCDC90B, KATNAL2, GSG1, UNC80, RP11-192H23.4, ZC3H11D, ATP6V0A2, GTF2IP13, C4BPB, MAB21L3, TPH2, FGF13, HERC2P8, MYCBPAP, HERC2P5, SLC51A, ASPA, TTC7B, IGHVII-30-43, TMEM182, NXNL2, RP11-74M13.4,
LINC02898, GLIPR1L2, ZNF471, PCDHGA6, RASEF, GOLGA2P5, ADAMTSL3, SPP2, ZDHHC15, ALG11, RP11-169L17.3, CFAP54, ZNF527, RP1L1, OR7E94P, ZSCAN30, C2CD3, BCO2, NME7, HLA-L, ORC4, SULT1B1, CYSLTR1, TCAF2, INO80C,
NWD1, FTO, ZNF8, KIAA1328, OR4A14P, NEGR1, CSMD3, MED9, AK9, RP11-536C10.3, TSSC2, EFCAB3, ZNF200, FBXO15, REXO1L1P, ZNF675, ZNF440, SLC26A8, CTD-2554C21.2, PACRGL, SRD5A1, DMAC2L, KCNK6, KCNV1, MORN3,
ZNF674, CYP46A1, GFOD2, OPHN1, SLCO1A2, SACK1F, SCART1, FYB2, PKD1L2, ZNF426, ERVW-1, ZBTB8A, PEX26, MIPOL1, CACNB4, IGFL4, TMEM192, ATP10B, ZNF37BP, CYB5R4, RP11-646I6.3, OPRM1, TRPM3, PPP5D1P, CCDC169,
ZNF568, RASGRP3, CHP2, CCDC148, CATSPER2, ACBD7, SPINK9, HTN3, PARP15, ZNF716, CLN5, UTS2B, TPTE2P2, KPNA5, GRIN2B, TBC1D8B, RP11-455G16.1, GSTM2, GPALPP1, SRGAP3, POTEC, STMND1, APOL4, DUX4L26, CES3,
RP11-402K9.1, LCLAT1, CYP3A5, AP002962.1, C8orf34, FSIP2, NMNAT1, ZNF169, HTRA4, ZNF225, ATP9B, SLC22A25, RP11-526A4.1, AC008565.1, LRTM3, KCNG4, CT476828.21, CT476828.5, C5AR2, SLC2A5, RP11-9J18.1, EPB41L4A, PCDH11Y, ABCA9, EFCAB11

Transcription factor: ZNF273 (zinc finger protein 273)
